Gene set: sufu
Organism: Homo sapiens
Source: Harmonizome dataset GeneRIF Biological Term Annotations
Set type: biological term
Association: gene-biological term associations from literature-supported statements describing functions of genes
Measurement: association by literature curation
suppressor of fused homolog (Drosophila). The Hedgehog signaling pathway plays an important role in early human development. The pathway is a signaling cascade that plays a role in pattern formation and cellular proliferation during development. This gene encodes a negative regulator of the hedgehog signaling pathway. Defects in this gene are a cause of medulloblastoma. Alternative splicing results in multiple transcript variants.[provided by RefSeq, May 2010] (NCBI Entrez Gene Database, 51684)

Genes (17):
- RPS6KB1 (ribosomal protein S6 kinase B1)
- GLI3 (GLI family zinc finger 3)
- PTCH1 (patched 1)
- GLI1 (GLI family zinc finger 1)
- RAB23 (RAB23, member RAS oncogene family)
- SHH (sonic hedgehog signaling molecule)
- SUFU (SUFU negative regulator of hedgehog signaling)
- PDGFRA (platelet derived growth factor receptor alpha)
- STIL (STIL centriolar assembly protein)
- SMO (smoothened, frizzled class receptor)
- TUSC2 (tumor suppressor 2, mitochondrial calcium regulator)
- HHIP (hedgehog interacting protein)
- GLIS3 (GLIS family zinc finger 3)
- PRKACA (protein kinase cAMP-activated catalytic subunit alpha)
- KPNB1 (karyopherin subunit beta 1)
- GSK3B (glycogen synthase kinase 3 beta)
- MIR378A (microRNA 378a)
